# GO0009897 external side of plasma membrane

Organism: Mus musculus
Source: miEAA, miRWalk GO mature

microRNAs (49):
mmu-let-7a-5p, mmu-let-7b-5p, mmu-let-7e, mmu-let-7e-5p, mmu-miR-101a-3p, mmu-miR-106b-5p, mmu-miR-122-5p, mmu-miR-124-3p, mmu-miR-125b-5p, mmu-miR-127-3p, mmu-miR-140-5p, mmu-miR-142a-3p, mmu-miR-146a-5p, mmu-miR-149-5p, mmu-miR-150-5p, mmu-miR-155-5p, mmu-miR-15a-5p, mmu-miR-17-5p, mmu-miR-181a-5p, mmu-miR-181b-5p, mmu-miR-190a-5p, mmu-miR-19b-3p, mmu-miR-1a-3p, mmu-miR-20a-5p, mmu-miR-21a-5p,
mmu-miR-221-3p, mmu-miR-222-3p, mmu-miR-223-3p, mmu-miR-24-3p, mmu-miR-26a-5p, mmu-miR-27b-3p, mmu-miR-297a-5p, mmu-miR-298-5p, mmu-miR-301b-3p, mmu-miR-30e-5p, mmu-miR-324-3p, mmu-miR-33-5p, mmu-miR-340-5p, mmu-miR-34b-5p, mmu-miR-351-5p, mmu-miR-362-5p, mmu-miR-425-5p, mmu-mir-483, mmu-miR-494-3p, mmu-miR-541-5p, mmu-miR-758-3p, mmu-miR-7b-5p, mmu-miR-9-5p, mmu-miR-93-5p
